Factor: LDB2 (LIM domain binding 2)
Species: Homo sapiens
Database: ChIP-Atlas target genes
Method: ChIP-seq peaks within 1 kb of the transcription start site, averaged over public experiments; at most 1,000 genes are listed

Genes ranked by mean peak score (1000):
ARHGAP32, ALG1, ZSWIM6, SMPD1, ANKEF1, STK32C, LRRC27, SPRY2, RNF19A, SEC22C, NKTR, IFT88, RXRA, CELSR1, BZW1, ZYX, KLF3, BNIP2, SH3BP4, PNKD, INTS4, AVPI1, OSBPL1A, RTF2, ME1,
MTCP1, CMC4, BRCC3, SPIDR, GADD45G, MIA3, CCDC57, SIRT3, PSMD13, GAREM1, CECR2, RAB39A, C8orf33, KRT8, PRKAA1, WWC3, REL, HIVEP1, KLF10, PKDCC, NME1-NME2, NME1, PTK7, ZNF557, PCSK2,
ANKRD50, STX4, JUND, NFIB, KRAS, PELI2, PLXND1, RAB43, SIRT1, LOC730098, CLMN, KBTBD2, GNAQ, NAB2, MYADM, CCSAP, TRAM2, NINJ1, DLEU7, SNAPC2, TBC1D16, ECI2, CCDC40, ENAH, TVP23C,
ZNF713, NAB1, DYRK1B, COG1, SKIL, MACIR, CAMSAP1, CAMK4, FUT6, COX5A, MAOB, NEDD4L, FBXW8, TUSC3, ACSL4, TXNL4A, RBFA, SMIM14, EHMT1, SOWAHC, SEPTIN10, TCF7, TRIM3, MBOAT2, AIG1,
HIC1, PPP3CB, ORAI1, MARCHF10, ERICH2, TPMT, TGFB1, KDM1B, ZDHHC6, VTI1A, SOX2, ODAD1, SMAD3, CORO1C, TMEM200B, YWHAQ, TDRD3, GTF2E2, AXIN2, TMEM87B, TBC1D14, USP25, STAT1, F3, CLCF1,
TIPE1, RASA4B, ARMH4, SLC5A3, MRPS6, SERPINB1, DIAPH1, BAIAP2, LRRC8B, PCOLCE, SOX5, CHST14, SOCS2, PODXL, MICU1, FGF18, NTMT2, PREX1, NKAIN4, PXN, LOC100421372, HSPA14, CDNF, INTS10, NKIRAS2,
DNAJC7, CBFB, PRPSAP2, AKT2, PDP1, LCOR, SLC45A4, LSS, FAM174C, FNDC3A, ATRN, SPATA9, RHOBTB3, KMT2C, DRAP1, C11orf68, USP12, NDRG2, GMEB1, TTLL12, ZNF480, GBX2, FAF1, USP3, TRAPPC8,
TENT4A, NXN, ZNF160, KBTBD11, ZNF641, UBE2I, SOX8, LMF1, ZBTB7C, ZNF423, POGZ, TRIM62, LYRM9, DGKD, SMURF2, DENND1B, COPRS, FJX1, STAU2, AEBP2, MTRNR2L2, JARID2, MDK, PMPCA, ENTR1,
GSN, SLC25A25, NAIF1, NUP188, IL13RA1, DOLK, PAK1, METAP1, ATP11B, HSPG2, SOS1, KLK13, FBXW11, DYRK2, TMEM52, GPC1, CHAMP1, ZNF524, TIGD1, IQSEC1, FIZ1, EIF4E2, CBX2, NFYA, LYSMD3,
ARHGAP12, BICD1, KLF11, NIPSNAP1, N4BP2L1, DHRS13, DNAJC28, CD83, RBM27, ARHGEF10, SNX30, SLCO4C1, SEH1L, CXXC4, CHST9, PTGES2, AGFG2, PRMT8, H6PD, ZNF219, TMEM253, ATP8A2, FBXW5, C8G, SYN3,
WSB2, CD99, ZBTB12, C2, RCOR1, PRDM5, LMO4, CKAP4, JADE3, RBX1, TRIM9, ZCCHC24, RAB20, GNPNAT1, ZNF213, TBXAS1, HIPK2, EEPD1, CHRNA7, APCDD1, FAM107B, DKK3, SLF2, ERGIC1, CD276,
NUCKS1, ARF3, PHF13, NR2F6, NPEPPS, MAPK8, ETNK2, RITA1, DDX54, PALM, MIDN, SENP6, ERICH6B, EEF2KMT, BTBD1, HNRNPDL, ENOPH1, INAFM1, ST3GAL5, HES1, PRR5-ARHGAP8, PRR5, PCSK1, SPACA6, PLAG1,
MTDH, DNAJB14, CHCHD7, CERK, SPECC1, LPIN1, DTNB, CISD3, NISCH, MAN1C1, PTBP3, MED6, HECTD2, GRTP1, PHRF1, NEO1, ERF, ADCY1, SPATS2L, SKIDA1, NRARP, DGKZ, TSC22D2, ACO1, NIN,
POLM, GPR152, AGAP1, FIGNL2, TMEM220, PDE4A, NKD1, MMGT1, ZNF853, KCTD11, HIBADH, EGLN1, TOP2B, IQSEC3, CARM1, HHIPL1, CCDC85C, ACSS1, PHTF1, ZBTB18, ZCCHC12, PXDC1, PHF10, RBM24, ITGB8,
ZBTB46, NECAB2, DENND1A, ZDHHC17, APLP2, ZFP14, SLC25A6, KLHL25, DIPK1A, TADA3, IGF2, DLGAP3, CMIP, ARPC4-TTLL3, ARPC4, RHBDD2, PARD3, HACD1, AFTPH, SNX8, PTPN12, FANCC, ADD3, NCS1, MB21D2,
ID4, GCLM, C21orf91, TMEM131, CPLX3, CDK14, PALD1, AMOTL1, UBQLN4, LAMTOR2, CMTM3, KBTBD7, IL11RA, BMPR2, CASP9, SPATA1, SLC41A2, GNG5, DPY19L1, BAG6, NPW, SEPTIN9, NRP2, ATXN2L, RAD54L,
C1QL4, SCMH1, BLMH, TCP11L2, FAM86B1, DAP, ZC3H18, OLFM2, INKA2, DDX20, ARHGEF26, KCNA3, ZDHHC12, MPP1, AGO2, KEAP1, ITPK1, CASP3, C2CD2, AHNAK, UBE2Q2, LAMC1, RBBP7, IFT140, CRAMP1,
ZFYVE21, XRCC3, PHLDA2, LSM14B, ABI2, SCN3B, MATR3, ARHGEF3, WDR44, TTC39B, SLC47A1, QSER1, CBL, BCAS4, TMEM131L, ZNRF1, ZNF706, NRCAM, ZNF514, ZC3H15, PRTG, YAF2, TBC1D30, GNS, CLSTN1,
TTL, SCN8A, MOSPD2, LRRC37A3, FGFR2, FANCB, ZBTB17, SVOP, MAP1B, APH1B, NEURL1B, CPLX1, ALOX5, TP53I13, SP3, SH3PXD2B, MEX3B, NR4A1, AGAP3, YWHAB, MNT, WNT10A, MSRB2, LDLRAD3, DDX3X,
CRABP2, REV3L, MYRIP, DYRK1A, SPTB, ZNF395, ITGB1, GADD45B, DPH1, CACNA1H, RAB1A, GPATCH8, SLC48A1, LZTFL1, KREMEN2, APOA1, YEATS2, TPT1, FGFR4, TOX2, ONECUT2, ADAMTSL2, KLF6, FCHSD2, SPOPL,
KLHL21, BZW2, ANKMY2, PPP1R18, ELOVL2, SLC35A1, ERFL, CARS2, QSOX2, KDM4B, DGKH, MBD3, ZNF652, C9orf72, FGFR3, CSK, CDCA4, CBX7, HEY1, PSD3, PPP1R12A, GATA5, FAM20B, TMEM158, CEBPA,
BICC1, ZNF470, TNFRSF12A, TIGD2, SALL2, PANK2, CNPY1, ATP2B1, TBK1, SBK3, PLBD2, LARS2, CSTB, TRIB2, CSNK1G3, POU3F3, NXNL2, FAM86B2, CAMK2N2, SMIM10L2A, PTCH1, PPM1A, MINK1, MAD2L2, CMTM7,
SYDE2, SLC6A9, SGPL1, RYR3, FNDC5, DDR1, CLDN10, TARS1, RUFY1, JAM2, ERO1A, CAPS2, TOPORS, TZMP1, NT5C2, MLLT10, HEXB, EPB41L2, CTNNB1, TWSG1, TMEM18, RAPH1, PDSS2, IL4R, GKAP1,
ACTR8, TFE3, ZNF425, ZNF398, WDR6, TBL1XR1, SLC7A1, CHD4, MSL3, DBF4B, BEAN1, PRRC2B, NPAS1, THRAP3, SLC36A1, SLC2A1, FLOT1, SLC7A2, GABRB3, EXOC6, DHX30, BHLHE41, FBXO17, RPS24, RAB3IP,
KREMEN1, IREB2, BCOR, ADARB1, ACAN, SUMO3, RNH1, GID8, EPM2A, DIDO1, MPDZ, HRH3, ATXN3, SYT11, PINX1, GON4L, GOLIM4, CXADR, SLC9D1, SSH1, RBP1, NT5DC3, MIB2, KCNB2, HNRNPA2B1,
ELAVL1, DCUN1D2, CBX3, ZC3HAV1L, TUBB2B, CNOT12, RIMS1, ITPKA, QTMAN, VANGL2, HES3, FDX1, DSTYK, ADCY3, WDFY2, STOML2, MRPS2, BRD10, DNALI1, PIERCE1, ARHGEF4, AAMP, PMAIP1, B4GALT2, UGT8,
RC3H2, LPCAT4, TOP6BL, ZFP69B, FAM171A2, DICER1, ACTR1B, TXNDC16, TFPI2, SH3KBP1, PLCXD1, IMPDH1, GPR137C, CLIC4, CHMP4B, ATP8B2, WTIP, PCNX1, MED9, LONP2, CLUH, ABCC11, TRRAP, TMEM37, PEX5,
BNIP3L, PCCA, BNIP3, UBE2R2, TBC1D10B, SLC12A4, PRKCD, PDZD2, MYL11, KANSL1, TRAM1, TBCD, STYX, STAU1, PNMA1, IGF2BP3, PGD, GBE1, PLEKHG2, MTRNR2L8, HMGN1, DCUN1D4, BBC3, SNX9, RASA4,
PRKD1, PLAUR, NIPA1, DNAAF9, TMEM278, SEMA3C, PURB, NINL, NHS, AP1S1, GNAS, DYNC1I1, CDH6, AUNIP, ZSWIM2, USP9X, PRKRA, PJVK, NANOS1, CYP46A1, ZBTB38, TCF4, CIC, CAAP1, SERPINE2,
METTL25B, LMBR1, ISG20L2, IRX2, FXYD6-FXYD2, FXYD6, EEF1A1, CTSB, CTNNAL1, IRX2-DT, UNC80, NFYB, ABL1, TMCC1, RFX3, SERPING1, PLEKHO1, CLTCL1, CKAP2L, ADGRL2, TAF6L, PPP2R3A, HCN2, A2M, PGGHG,
NUAK1, KLHL8, CDKN2AIP, ACVR1C, ZNF768, ROM1, ASPNAT, ITPRIP, H3-3A, EML3, ARSB, SUSD6, KIF16B, TNIK, LRRIQ3, FPGT-TNNI3K, FPGT, ATG10, SLC39A6, HNRNPLL, GPRC5B, ARRDC1, SRPK2, PRELID3A, MORF4L1,
CREBL2, BBLN, ACADM, YAP1, TUT7, POC1A, MEX3D, KNDC1, DPH6, CSRNP1, CHIC2, ZBED4, USP4, USP13, URB2, TAF5L, SRSF9, SPON2, RLF, PIM1, PER3, MND1, IPPK, HVCN1, DYNLL1,
ATL2, ZNF410, PPP4R2, POFUT1, PLAGL2, DDB2, CDC42BPB, WDR48, STK3, STARD9, SCN11A, DENND5B, CDK9, C2CD4C, ADAMTS3, ZNRF3, PRKAR2B, PPP1R13B, MARCHF6, FAN1, B3GAT1, MPRIP, LY6G6D, IRS2, GANAB,
EPAS1, CREBRF, C6orf47, ACAD9, WNT6, UBQLN1, UACA, TUBB6, NEDD4, CTNNA1, ARHGAP21, ACTR10, UBXN1, TCF25, PPP4R4, AURKAIP1, TRABD2A, RRM2B, RAB8A, PTMS, PLA2G15, PATZ1, PAK5, KIAA1755, HMGB1,
ELOVL4, CEP72, C10orf67, ACADVL, ZNF653, UBXN6, ORAI2, MRPL55, GSPT1, CRNDE, ARAP2, SSBP2, SREBF2, MAPK15, NHSL3, JAK1, GRB10, DSE, VPS26A, TRIM44, SLC9A8, LRRFIP1, HMGCL, ERBIN, E2F6,
ZNF816-ZNF321P, ZNF816, ZNF513, TOM1, DOK5, AGFG1, TGIF2-RAB5IF, TGIF2, SMIM29, PRPF4, PLEKHA5, PIMREG, NAPA, MAPK6, MANEAL, MAN1A2, KMT2B, HES6, CDC26, ALPL, AHCY, SMAD2, RNPEP, RGCC, RETSAT,
PRIM1, PNCK, DNPEP, BRAF, ACHE, WWP2, TXLNA, PPP1R9A, NIFK, MAPK1, DUSP14, CFAP20, TAGLN3, SMCHD1, POLE3, PKD1, COXFA4, KDM1A, KCMF1, CCNT1, C9orf43, BHLHE40, YES1, SP5, NDUFV3,
LRFN3, FHIP1B, EIF3B, CTBP1, COMMD3-BMI1, COMMD3, CDK17, CALM1, C12orf42, ATG101, SIAH1, KCNK1, ETV4, CCDC110, ANKRD28, TPBGL, STRADA, SET, RFX5, NCAM1, KAT2B, GPR153, ERN1, CREBBP, CCDC50,
ABHD6, USP11, RAB11FIP4, PLCH1, PHKB, KBTBD6, ITFG1, FAM120AOS, FAM120A, EIF1B, DPYSL3, SFXN2, PIK3CA, PAXIP1, LONRF2, CFAP410, ARL3, APLP1, ZNF710, ZEB1, STK24, KANSL3, GALNT2, EHBP1L1, BPNT2,
TSC22D1, SEPTIN11, PPARA, NCAM2, GCK, DDX59, COIL, CCER2, C10orf53, ARHGEF7, UBE2E2, TRAPPC9, TPPP, RAB34, PMEPA1, GUK1, DPYSL5, TUBB2A, THAP4, PPME1, NMU, NDUFB6, LRIG1, LARGE1, CAND1
